# autosomal dominant distal hereditary motor neuronopathy 4

Organism: Rattus norvegicus
Source: Rat Genome Database disease ontology annotations
Evidence codes: ISO sequence orthology

A distal hereditary motor neuropathy that has material basis in heterozygous mutation in the HSPB3 gene on 5q11.2.

Genes annotated directly (2):
- Hspb3 (heat shock protein family B (small) member 3): ISO from OMIM; ISO from ClinVar PMID:25741868
- Ighmbp2 (immunoglobulin mu DNA binding protein 2): ISO from ClinVar PMID:25741868

Identifier: DOID:0111209
Synonyms: DHMN2C; distal hereditary motor neuronopathy, Harding type IIC; distal hereditary motor neuronopathy type 2C; distal hereditary motor neuronopathy, type IIC; distal hereditary motor neuropathy, autosomal dominant 4; distal hereditary motor neuropathy, Harding type IIC
Parent terms: is a autosomal dominant distal hereditary motor neuronopathy
